# maintenance of protein location

Organism: Homo sapiens
Source: Gene Ontology annotations
Aspect: biological process
Evidence codes: IDA direct assay; IEA electronic annotation

Any process in which a protein is maintained in a location and prevented from moving elsewhere. These include sequestration, stabilization to prevent transport elsewhere and the active retrieval of proteins that do move away.

Genes annotated directly (2):
- SP100 (SP100 nuclear body protein): involved in, IDA (has input NBN) PMID:12470659
- CHRD (chordin): involved in, IEA

Further genes annotated to more specific terms (47):
AKT1, ANK3, ARL2, ARL2BP, BARD1, BBS4, CAV1, CCDC88A, CD4, COG7, ERLEC1, FAM76B, FREY1, GOLPH3, GPAA1, HK1, HK2, HNRNPU, HSPA5, INSIG1, INSIG2, KDELR1, KDELR2, KDELR3, MDFI,
MORC3, OS9, PARK7, PDIA2, PGR, PINK1, PKP2, PML, RANGAP1, RER1, RIT2, SKP1, SORL1, SRGN, SUN1, SUN2, SUPT7L, SYNE1, TAF3, TAF8, TOPORS, TSPO

Identifier: GO:0045185
Parent terms: is a maintenance of location; part of intracellular protein localization
Child terms with annotated genes: maintenance of protein location in cell (48)
